Organism: Rattus norvegicus
Source: miEAA, KEGG mature

microRNAs (24):
rno-miR-145-5p, rno-miR-1-3p, rno-miR-99a-5p, rno-let-7a-5p, rno-miR-181d-3p, rno-miR-29b-3p, rno-miR-132-3p, rno-miR-139-5p, rno-miR-30c-5p, rno-miR-320-3p, rno-miR-494-3p, rno-let-7d-5p, rno-miR-29a-3p, rno-miR-214-3p, rno-miR-9a-5p, rno-miR-322-5p, rno-miR-499-5p, rno-miR-34a-3p, rno-miR-331-3p, rno-miR-150-5p, rno-miR-203a-3p, rno-miR-34a-5p, rno-miR-30e-5p, rno-miR-155-5p

microRNA set: Calcium signaling pathway
